NF 023
Homo sapiens, Probes & Drugs

Targets (25):
- ALDH1A1 (aldehyde dehydrogenase 1 family member A1): biochemical pActivity 4.43
- APEX1 (apurinic/apyrimidinic endodeoxyribonuclease 1): biochemical pActivity 5.22
- CHRM1 (cholinergic receptor muscarinic 1): biochemical pActivity 5.4
- CYP3A4 (cytochrome P450 family 3 subfamily A member 4): biochemical pActivity 5.8
- FBXO3 (F-box protein 3): biochemical pActivity 4.7
- FFP: biochemical pActivity 4.35
- GAA (alpha glucosidase): biochemical pActivity 4.35
- HSD17B10 (hydroxysteroid 17-beta dehydrogenase 10): biochemical pActivity 4.9
- KMT2A (lysine methyltransferase 2A): biochemical pActivity 4.8
- LEF: biochemical pActivity 4.5
- LMNA (lamin A/C): biochemical pActivity 5.25
- MAPT (microtubule associated protein tau): biochemical pActivity 4.65
- MEN1 (menin 1): biochemical pActivity 4.4
- NFKB1 (nuclear factor kappa B subunit 1): biochemical pActivity 6.65
- NFO: biochemical pActivity 5.05
- P2RX1 (purinergic receptor P2X 1): antagonist; biochemical pActivity 6.7
- P2RX3 (purinergic receptor P2X 3): biochemical pActivity 4.54
- PHKA2 (phosphorylase kinase regulatory subunit alpha 2): biochemical pActivity 6.4
- PKM (pyruvate kinase M1/2): biochemical pActivity 4.6
- POLB (DNA polymerase beta): biochemical pActivity 5.62
- RECQL (RecQ like helicase): biochemical pActivity 4.7
- TDP1 (tyrosyl-DNA phosphodiesterase 1): biochemical pActivity 4.88
- TIMP3 (TIMP metallopeptidase inhibitor 3): cellular pActivity 7.58
- TSHR (thyroid stimulating hormone receptor): biochemical pActivity 5.2
- USP2 (ubiquitin specific peptidase 2): biochemical pActivity 5.08
